Organism: Homo sapiens
Source: ChEA3 tissue library, prostate
Content: genes co-expressed with the factor in samples of this tissue

Co-expressed genes (300):
KHDRBS2, ZNF729, RP11-330M2.4, CASP8AP2, PTMAP3, SIGLEC17P, CTD-2104P17.1, ZNF98, RP5-1059H15.1, GPR162, ANKRD26P1, DCP1A, RP11-632K20.2, CR848007.2, HOXA6, TRBV27, RP11-561N12.2, PA2G4P4, PTMAP5, TRGV2, TPTE, DEFB109A, AC073464.11, RP11-73B2.6, KLRA1P,
H2BP2, XXBAC-BPG181B23.6, FAM238B, PRSS51, AKR1C8, MTTP, TRIM26BP, CHRM2, RP11-260N14.1, RP11-551L14.8, XXBAC-BPG32J3.20, RP11-146B14.1, NCOR1P1, PEX1, H3P4, AC090774.2, HCG27, OR6E1P, HCG22, CTD-2285G11.1, AC005255.3, LRRC37A15P, ZBTB45P1, RP4-777O23.3, RP11-586K12.13,
RASA4DP, CTD-2313N18.7, CTC-250P20.2, TSTD3P, ANKRD62P1, OR2A4, FIGNL2, RP4-809F18.1, SULT1A2, DRICH1, LINC00674, MGAM2, GXYLT1P4, RP11-193F5.4, ADH1A, PARP4P3, TRGV8, FAM238A, TBC1D26, GPR146, GLUD1P6, ABCB1, RP11-157L3.6, CYP2G1P, CSH2,
RP11-506K19.1, RP11-343C2.7, REG3A, AC016582.2, RP11-382B18.5, CSH1, DEFB109B, GOLGA8M, RP11-697N18.3, AC025263.3, RP11-433C9.3, ALPI, GUCY1A2, TCP10L, ZNF718, PPP1R2P1, IDSP1, RP13-228J13.10, RP11-15B24.3, RP11-536C10.20, SIGLEC22P, ENPP7P4, ZNF676, RP11-303G3.6, XX-FW81066F1.2,
AC073135.8, CICP6, WFIKKN2, RP11-1223D19.1, BMS1P21, BMS1P3, RP11-903H12.5, RP5-937E21.8, RP1-172N19.1, AC004381.8, RPSAP41, RP11-605P22.1, PFN1P3, RP11-141C7.5, HCG9P5, AC055876.1, DEFB131A, RP11-407P15.1, IGKJ2, RP11-403P17.5, OR8T1P, GS1-600G8.4, WEE2, SIGLEC6, RP11-192I24.1,
AC093063.2, AC007228.8, ARSLP1, BPIFB9P, CLDN34, RP11-23J9.6, RPL23AP51, RP11-403I13.4, HSFY2, BMS1P7, RP13-33H18.1, PGA5, AC005779.2, C3orf38, RP11-481L19.3, RP11-795F19.5, ULK4P1, RP11-1221G12.2, LDC1P, CALHM6, MRPS31P4, ZNF550, SPDYE18, TP53TG3D, ZCCHC18,
TMEM247, DFFBP1, RP4-614O4.11, RP11-236F9.2, CD99P1, TPTE2, ESRRAP2, RP11-844P9.2, KLF17P2, RP11-123K3.4, EEF1DP2, TRGV1, SAA2-SAA4, CTD-2547E10.6, ZNF512, RP11-727A23.8, RP13-492C18.2, ENPP7P7, ENDOU, RP11-508N22.9, CSPG4P5, CTD-2649C14.1, OR7E101P, GS1-124K5.8, RP11-212P7.1,
TRGV5, ZNF518A, RP11-402G3.5, RP11-529H20.3, PKD1L3, IDI2, MRPL35P3, DEFB109D, RAB40AL, CHMP4A, TSSK1B, AP002884.2, RP11-885B4.2, ANKFN1, RBMY2BP, ATE1OSP, UBE2Q2P11, C5orf67, RP11-77K12.5, RP13-210D15.4, GOLGA2P2Y, ANTXRLP1, RP11-113C12.4, ADH1B, RP11-215A19.2,
INHCAP, AP005242.1, FAM74A3, RP11-746M1.2, RP11-145E5.5, YTHDF3, BCRP7, OR9K1P, RP11-100G15.10, CTXN2, PCBP2, CICP4, ZNF705A, IGKJ1, AL365273.1, SMIM2, TMED6, FGF10, OR5BT1P, HOXB4, AC010642.2, RP11-474N8.9, PYY2, RP11-342A23.1, RP11-98L5.5,
RP1-37E16.12, RPL23AP53, GPR79P, RP13-210D15.9, RFPL1, GS1-259H13.13, ENPP7P3, ANKRD18CP, ADGRG3, RP11-23J9.7, UBE2Q2P6, MRPL42P4, OR2A1, CYP4A26P, IL21, FAM86FP, C20orf204, RP11-536C10.12, AC023908.1, CTB-161M19.2, RP11-214K3.25, AC093724.2, CTD-2666L21.1, LGALS17A, MIPEPP3,
CHST4, ENPP7P1, CADM3, ACKR5, GOLGA8O, ADAD2, REP15, ULK4P2, OSTN, C14orf180, CLEC20A, C3orf85, CCL27, OR5AH1P, LINC03124, OR5E1P, RP11-369J21.13, RP11-55J15.2, LGR5, PGBD4P3, DMBT1, MOXD2P, ZCCHC12, OR5BK1P, GUCY2C,
OR7E126P, FAM86KP, RP11-182J1.14, CLCP1, PTP4A1P6, RP11-727A23.1, RP11-346J10.2, PPP1R2P4, RPL23AP2, ATXN3L, RP11-64D22.5, RP11-69H7.2, DASS-23B5.1, RP11-402G3.3, PLGLB2, ULK4P3, TEX21P, RP11-392E22.5, UGT2A3, SCAMP1, RP11-401E9.3, SMURF2P1, FBP2, RP11-17M15.2, FAM184A

Transcription factor: ZNF727 (zinc finger protein 727)
